Organism: Caenorhabditis elegans
Source: WormEnrichr library GO Cellular Component GeneRIF Predicted zscore
Set type: genes predicted for the term from their co-expression with genes already linked to it

Genes (200):
duo-1 magu-1 sin-3 T23H2.3 drp-1 Y39A3CL.7 mdt-17 T24B8.7 luc-7L3 F56C9.10 cua-1 lex-1 npp-6 sumv-1 wee-1.3 hum-2 nmy-2 smc-6 Y119C1A.1 ntl-2.2 uba-2 R119.1 xpd-1 taf-6.2 rpn-1
slmp-1 zim-3 vps-8 nemp-1 dna-2 snpc-4 hira-1 pgap-1 mtm-3 cku-70 F26F2.7 apc-1 cogc-1 dock-11 npp-12 btf-1 C09D4.4 ZK688.5 R05D3.12 F25G6.9 unc-40 ocrl-1 gei-17 met-2 snf-6
hsp-90 ima-2 K05C4.4 ptc-1 tbcd-1 tlk-1 usip-1 M106.2 alkb-8 npp-3 cept-2 W04A8.6 ddx-19 crml-1 clk-2 dhhc-8 hsr-9 sep-1 C01F1.6 top-3B mrp-7 C32D5.10 B0511.12 rod-1 tim-1
hrde-1 dgk-4 F55A12.5 pole-1 ubxn-6 tbc-9 duo-3 wago-1 uba-1 athp-1 bath-40 spd-5 zyg-9 ect-2 dagl-2 K11H3.4 rrf-3 Y59A8B.21 wve-1 ced-3 usp28 ubr-1 bltp-2 T16G12.6 pod-1
rmh-1 eif-2A mcm-2 vps-16 ztf-20 him-1 ints-2 htp-3 ani-1 C30G12.6 elli-1 ubxn-3 marc-6 T07C4.3 srgp-1 K12D12.5 C28A5.1 ufd-3 zfr-1 apc-17 npp-14 ecps-1 efr-3 attf-3 rev-3
Y56A3A.16 F26G1.1 mut-14 inpp-4B nprt-1 R11D1.1 gex-3 F54E12.2 gld-4 vps-11 let-765 hecd-1 kin-4 czw-1 cbd-1 npp-15 atl-1 glp-1 parg-1 mel-28 F33E11.3 D1044.6 cmtr-1 scc-2 mre-11
zwl-1 tra-2 him-17 citk-2 trpp-11 mip-2 cye-1 psme-4 rpn-2 F45F2.10 ints-1 hcp-1 R10H10.7 npp-9 isw-1 nfi-1 xpf-1 catp-6 let-711 msh-6 Y77E11A.7 nte-1 usp-4 cyk-3 imb-2
C18H2.2 par-4 gla-3 gld-3 T19B4.5 smc-4 wrn-1 C27F2.7 apr-1 pold-1 efa-6 nefr-1 ythc-2 npp-21 tbc-2 npp-10 trcs-2 msh-2 adpr-1 Y41D4B.4 icp-1 mut-7 mlst-8 prg-1 cand-1

Gene set: nuclear ubiquitin ligase complex (GO:0000152)
